GO term: regulation of natural killer cell activation
Species: Sus scrofa
Database: Gene Ontology annotations
Description: Any process that modulates the frequency, rate or extent of natural killer cell activation.
Identifier: GO:0032814
Synonyms: regulation of NK cell activation
Parent terms: is a regulation of lymphocyte activation
Regulates: regulates natural killer cell activation
Child terms with annotated genes: negative regulation of natural killer cell activation (3); positive regulation of natural killer cell activation (9); regulation of natural killer cell proliferation (4); regulation of natural killer cell differentiation (4)
Aspect: biological process
Evidence codes: IEA electronic annotation; ISS sequence or structural similarity

Genes annotated directly (2):
- DCAF15 (DDB1 and CUL4 associated factor 15): involved in, IEA
- LEP (leptin): involved in, ISS; IEA

Further genes annotated to more specific terms (12):
- AXL (AXL receptor tyrosine kinase)
- CLNK (cytokine dependent hematopoietic cell linker)
- FGR (FGR proto-oncogene, Src family tyrosine kinase)
- GAS6 (growth arrest specific 6)
- HAVCR2 (hepatitis A virus cellular receptor 2)
- IL12A (interleukin 12A)
- IL12B (interleukin 12B)
- IL18 (interleukin 18)
- IL23A (interleukin 23 subunit alpha)
- RASGRP1 (RAS guanyl releasing protein 1)
- TYROBP (transmembrane immune signaling adaptor TYROBP)
- ZBTB1 (zinc finger and BTB domain containing 1)
